MP_DECREASED_ERYTHROID_PROGENITOR_CELL_NUMBER
Mus musculus, MSigDB 2026.2.Mm, Mammalian Phenotype Ontology

reduced numbers of progenitors of the erythrocyte lineage

Exact source: MP:0008973

Members (55):
Arhgap21, Arid3a, Asxl1, Brd1, Cbfa2t3, Cd34, Chd2, Dcc, Ddrgk1, Dhfr, Dkc1, Dyrk3, Eif2ak2, Epor, Ercc1, Fzr1, Gata1, Gata2, Gt(ROSA)26Sor, Ifnb1, Ifng, Ikzf1, Il10, Il13ra2, Il6st,
Irf2bp2, Kat6a, Lhx2, Lif, Lig1, Lrfn2, Myb, Myc, Ncoa6, Nmnat3, Nprl2, Nr3c1, Picalm, Pknox1, Ptpn2, Rapgef2, Rcor1, Rnh1, Rps12, Runx1, Senp1, Slc20a1, Slc4a1, Son, Sp1,
Tfrc, Tmod3, Trp53, Ufl1, Zfpm1
